Compounds and their targets, Probes & Drugs
Organism: Homo sapiens
Each line gives the genes, then the name.

SCN10A (blocker; biochemical pActivity 7.55) -> LTGO-33
SCN10A (blocker; biochemical pActivity 7.96) -> A 887826
SCN10A (cellular pActivity 4.5) -> PD217056
SCN10A (cellular pActivity 5.05) -> SCH-725737
SCN10A (cellular pActivity 5.72) -> PD216728
SCN10A (cellular pActivity 5.8) -> PD217700
SCN1A (biochemical pActivity 4.26); SCN2A (biochemical pActivity 4.26); SCN3A (biochemical pActivity 4.26) -> BUTETHAMINE
SCN1A (biochemical pActivity 4.65); SCN5A (biochemical pActivity 4.61); SCN8A (inhibitor; biochemical pActivity 7.29; cellular pActivity 7.27; drug target) -> Zandatrigine
SCN1A (biochemical pActivity 4.68); SCN2A (biochemical pActivity 4.68); SCN3A (biochemical pActivity 4.68) -> PD189161
SCN1A (biochemical pActivity 4.72); SCN2A (biochemical pActivity 4.72); SCN3A (biochemical pActivity 4.72) -> ZOLAMINE
SCN1A (biochemical pActivity 4.76); SCN5A (biochemical pActivity 4.62); SCN8A (biochemical pActivity 8.3; cellular pActivity 8.3) -> XPC-6591
SCN1A (biochemical pActivity 4.82); SCN2A (biochemical pActivity 4.82); SCN3A (biochemical pActivity 4.82) -> PD189134
SCN1A (biochemical pActivity 4.89); SCN2A (biochemical pActivity 4.89); SCN3A (biochemical pActivity 4.89) -> PIPEROCAINE
SCN1A (biochemical pActivity 4.89); SCN2A (biochemical pActivity 4.89); SCN3A (biochemical pActivity 4.89) -> PD182594
SCN1A (biochemical pActivity 5.05); SCN2A (biochemical pActivity 5.05); SCN3A (biochemical pActivity 5.05) -> PD180484
SCN1A (biochemical pActivity 5.16); SCN2A (biochemical pActivity 5.16); SCN3A (biochemical pActivity 5.16) -> PD189149
SCN1A (biochemical pActivity 5.3); SCN2A (biochemical pActivity 5.3); SCN3A (biochemical pActivity 5.3) -> PD182583
SCN1A (biochemical pActivity 5.3); SCN2A (biochemical pActivity 5.3); SCN3A (biochemical pActivity 5.3) -> PD182652
SCN1A (biochemical pActivity 5.41); SCN2A (biochemical pActivity 5.41); SCN3A (biochemical pActivity 5.41) -> CARCAINIUM
SCN1A (biochemical pActivity 5.48); SCN5A (biochemical pActivity 4.62); SCN9A (biochemical pActivity 5.82) -> PD191889
SCN1A (biochemical pActivity 5.48); SCN9A (biochemical pActivity 5.77); SCN5A (biochemical pActivity 4.8) -> PD191880
SCN1A (biochemical pActivity 5.49); SCN5A (biochemical pActivity 5.31); SCN9A (biochemical pActivity 5.96) -> PD191890
SCN1A (biochemical pActivity 5.52); SCN9A (biochemical pActivity 5.96); SCN5A (biochemical pActivity 5.52) -> PD191877
SCN1A (biochemical pActivity 5.64); SCN2A (biochemical pActivity 5.64); SCN3A (biochemical pActivity 5.64) -> PD189238
SCN1A (biochemical pActivity 5.7); SCN2A (biochemical pActivity 5.7); SCN3A (biochemical pActivity 5.7) -> CYCLOMETHYCAINE
SCN1A (biochemical pActivity 5.77); SCN2A (biochemical pActivity 5.77); SCN3A (biochemical pActivity 5.77) -> PHENACAINE
SCN1A (biochemical pActivity 5.84); SCN2A (biochemical pActivity 5.84); SCN3A (biochemical pActivity 5.84) -> PD182092
SCN1A (biochemical pActivity 5.85); SCN2A (biochemical pActivity 5.85); SCN3A (biochemical pActivity 5.85) -> HEXOBENDINE
SCN1A (biochemical pActivity 6.04); SCN5A (biochemical pActivity 5.43); SCN9A (biochemical pActivity 6.05) -> PD191892
SCN1A (biochemical pActivity 6.04); SCN9A (biochemical pActivity 6.32); SCN5A (biochemical pActivity 5.25) -> PD191876
SCN1A (biochemical pActivity 6.31); SCN2A (biochemical pActivity 6.31); SCN3A (biochemical pActivity 6.31) -> LIFARIZINE
SCN1A (biochemical pActivity 6.42); SCN2A (biochemical pActivity 6.42); SCN3A (biochemical pActivity 6.42) -> PD189237
SCN1A (biochemical pActivity 6.89); SCN2A (biochemical pActivity 6.89); SCN3A (biochemical pActivity 6.89) -> PD189138
SCN1A (biochemical pActivity 6.96); SCN2A (biochemical pActivity 6.96); SCN3A (biochemical pActivity 6.96) -> PD189160
SCN1A (biochemical pActivity 7.0); SCN2A (biochemical pActivity 7.0); SCN3A (biochemical pActivity 7.0) -> PD182089
SCN1A (biochemical pActivity 7.07); SCN2A (biochemical pActivity 7.07); SCN3A (biochemical pActivity 7.07) -> PD179678
SCN1A (biochemical pActivity 7.14); SCN2A (biochemical pActivity 7.14); SCN3A (biochemical pActivity 7.14) -> PD189130
SCN1A (biochemical pActivity 7.16); SCN2A (biochemical pActivity 7.16); SCN3A (biochemical pActivity 7.16) -> PD182090
SCN1A (biochemical pActivity 7.55); SCN2A (biochemical pActivity 7.55); SCN3A (biochemical pActivity 7.55) -> PD180478
SCN1A (biochemical pActivity 7.8); SCN2A (biochemical pActivity 7.8); SCN3A (biochemical pActivity 7.8) -> PD182091
